Organism: Homo sapiens
Source: KEA3, Cheng.PPI library
Content: binding partners compiled by Cheng and colleagues

Interacting proteins (9):
- MAGEC1 (MAGE family member C1)
- SIRT2 (sirtuin 2)
- ELAVL1 (ELAV like RNA binding protein 1)
- PPP1R12A (protein phosphatase 1 regulatory subunit 12A)
- PPP1R14B (protein phosphatase 1 regulatory inhibitor subunit 14B)
- STAU1 (staufen double-stranded RNA binding protein 1)
- STK16 (serine/threonine kinase 16)
- RHOA (ras homolog family member A)
- IKBKE (inhibitor of nuclear factor kappa B kinase subunit epsilon)

Kinase: ROCK2 (Rho associated coiled-coil containing protein kinase 2)
